Disease: spondylosis
Species: Danio rerio
Database: Alliance of Genome Resources disease annotations
Description: A bone structure disease that involves degeneration between vertebra located in vertebral column.
Identifier: DOID:2247
Synonyms: Spondylosis Deformans; spondylosis with myelopathy
Parent terms: is a spinal disease; is a bone structure disease
Child terms with annotated genes: spondylolysis (1)
Evidence codes: IEA electronic annotation

Associated genes (1):
- kl (klotho): implicated via orthology, IEA based on KL (Hsa)

Further genes annotated to more specific terms (1):
- slc26a2 (solute carrier family 26 member 2)
